# regulation of neuroinflammatory response (GO:0150077)

Organism: Homo sapiens
Source: miEAA, GO Annotations indirect mature

microRNAs (110):
- hsa-miR-379-3p
- hsa-miR-132-3p
- hsa-miR-524-5p
- hsa-miR-4659b-3p
- hsa-miR-1260b
- hsa-miR-203a-5p
- hsa-miR-130b-5p
- hsa-miR-1-3p
- hsa-miR-4659a-3p
- hsa-miR-589-5p
- hsa-let-7f-5p
- hsa-miR-532-3p
- hsa-miR-9-5p
- hsa-miR-19b-3p
- hsa-miR-6805-3p
- hsa-miR-127-3p
- hsa-miR-320a-3p
- hsa-miR-573
- hsa-miR-6785-5p
- hsa-let-7c-5p
- hsa-miR-26b-5p
- hsa-miR-1178-5p
- hsa-miR-137-3p
- hsa-miR-6072
- hsa-miR-6891-3p
- hsa-miR-6825-5p
- hsa-miR-133a-5p
- hsa-miR-143-3p
- hsa-miR-6833-3p
- hsa-miR-7110-3p
- hsa-miR-101-3p
- hsa-miR-6797-5p
- hsa-miR-138-5p
- hsa-miR-125b-5p
- hsa-miR-484
- hsa-miR-96-3p
- hsa-miR-21-5p
- hsa-miR-942-3p
- hsa-miR-335-5p
- hsa-miR-16-5p
- hsa-let-7e-5p
- hsa-miR-558
- hsa-miR-146a-5p
- hsa-miR-93-5p
- hsa-miR-155-5p
- hsa-miR-302a-5p
- hsa-miR-1264
- hsa-miR-144-3p
- hsa-miR-5691
- hsa-miR-6883-5p
- hsa-miR-146b-5p
- hsa-miR-6852-3p
- hsa-miR-4768-5p
- hsa-miR-124-3p
- hsa-miR-338-3p
- hsa-miR-98-5p
- hsa-miR-6515-5p
- hsa-miR-4635
- hsa-miR-451a
- hsa-miR-26a-5p
- hsa-miR-133b
- hsa-miR-149-3p
- hsa-miR-3121-5p
- hsa-miR-3616-5p
- hsa-miR-511-5p
- hsa-let-7a-5p
- hsa-miR-4728-5p
- hsa-miR-199a-5p
- hsa-miR-659-3p
- hsa-miR-203a-3p
- hsa-miR-3909
- hsa-miR-223-3p
- hsa-miR-136-5p
- hsa-miR-3679-3p
- hsa-miR-125a-3p
- hsa-miR-892b
- hsa-miR-193a-3p
- hsa-miR-6873-3p
- hsa-miR-4753-3p
- hsa-miR-107
- hsa-miR-491-5p
- hsa-miR-299-3p
- hsa-miR-506-3p
- hsa-miR-1249-5p
- hsa-miR-6875-3p
- hsa-miR-9-3p
- hsa-miR-142-3p
- hsa-let-7b-5p
- hsa-miR-942-5p
- hsa-miR-6885-3p
- hsa-miR-181a-5p
- hsa-miR-539-5p
- hsa-miR-128-3p
- hsa-miR-193b-3p
- hsa-miR-199a-3p
- hsa-miR-6830-3p
- hsa-miR-1260a
- hsa-miR-106a-5p
- hsa-miR-93-3p
- hsa-miR-630
- hsa-miR-211-5p
- hsa-miR-149-5p
- hsa-miR-19a-3p
- hsa-miR-365a-3p
- hsa-miR-204-5p
- hsa-miR-15b-5p
- hsa-miR-29b-3p
- hsa-miR-1224-3p
- hsa-miR-6817-3p
- hsa-miR-6884-3p
